Set: proteolytic
Species: Homo sapiens
Database: Harmonizome dataset GeneRIF Biological Term Annotations
Set type: biological term
Association: gene-biological term associations from literature-supported statements describing functions of genes
Measurement: association by literature curation

Genes (420):
A2M, ABCA1, ADAM10, ADAM17, ADAM19, ADAM8, ADAM9, ADAMTS1, ADAMTS12, ADAMTS13, ADAMTS4, ADGRB2, AGER, AKIP1, AKT1, ANGPTL4, AOPEP, APAF1, APBB1, APH1A, APLP2, APOA1, APOE, APP, ATP7A,
ATXN3, ATXN7, AURKA, AVPR2, BACE1, BACE2, BAK1, BAX, BCAN, BCL2, BDNF, BID, BIRC3, BMP1, BMP2, BRCA1, BSG, C3, CAMP, CAPN1, CAPN10, CAPN2, CAPN3, CAPN7, CASP1,
CASP12, CASP14, CASP2, CASP3, CASP7, CASP8, CASP9, CAVIN1, CCL14, CCL2, CCNE1, CD109, CD34, CD44, CD82, CDH1, CDH3, CDH5, CDKN2A, CFD, CFI, CFTR, CHGA, CHM, CLPP,
CLPX, CMA1, CMKLR1, CNMD, COL6A2, CR1, CSF1R, CSK, CSNK2A1, CST1, CSTA, CSTB, CTF1, CTSB, CTSD, CTSG, CTSK, CTSL, CTSS, CUL4A, CUX1, CXCL1, CXCL12, CXCR4, DAPK1,
DCD, DDB2, DLD, DMPK, DSG2, DSG3, ECM1, EEF2, EGF, EGFR, EIF4G1, EIF4G2, ELANE, EPCAM, EPOR, ERAP1, ERBB4, ERN1, ESX1, F11, F12, F2, F2R, F3, F5,
F7, F8, FANCC, FAP, FBXL5, FCGR2A, FCN3, FGF1, FGF23, FGFR1, FLG2, FLT4, FN1, FOLH1, FOXO3, FSHR, FURIN, FXN, GAA, GALE, GGA1, GNPTAB, GNRH1, GNRH2, GP6,
GPNMB, GPX1, GRIN2B, GRN, GSK3B, GSN, GSPT1, GSPT2, GZMB, GZMH, GZMM, H2AJ, H2AX, HABP2, HAMP, HAVCR2, HCFC1, HGSNAT, HIF1A, HLA-G, HMOX1, HP, HPN, HPSE, HRG,
HRNR, HSPB1, HTRA1, HTRA2, HTT, IFNAR1, IGF1, IGF2, IGFBP1, IGFBP3, IGFBP4, IGFBP5, IGFBP7, IKBKB, IL15, IL15RA, IL17A, IL1A, IL1R2, IL6R, INHA, INHBB, INS, INSIG1, IRF3,
ITGA3, ITGB1, ITGB4, ITM2B, KCNJ2, KDR, KITLG, KLK14, KLK3, KLK5, KLK7, L1CAM, LACRT, LAMA3, LAMB3, LAMC2, LDLR, LGALS3, LGALS9, LGMN, LONP2, LRP1, LRP1B, LRP6, LRP8,
LTBP1, MALT1, MAP3K11, MAP3K14, MAPT, MASP1, MBL2, MBP, MBTPS1, MCOLN1, MDM4, MEP1B, MET, MICA, MME, MMP1, MMP12, MMP13, MMP14, MMP19, MMP2, MMP25, MMP3, MMP7, MMP8,
MMP9, MPL, MUC1, MUC4, MYCN, MYOC, NCAM1, NCSTN, NFATC2, NFE2L1, NFKB1, NOS1, NOS3, NOTCH2, NPPB, NQO2, NUCB2, OGT, OMA1, OPA1, PAPPA, PARL, PCDH12, PCNA, PCOLCE2,
PCSK1, PCSK5, PDGFA, PDGFB, PDGFD, PDZD2, PENK, PF4, PGC, PI3, PIK3CG, PITRM1, PKD1, PKHD1, PLAT, PLAU, PLAUR, PLG, PLTP, PMEL, POU2F3, POU3F1, PPBP, PPP3R2, PRG2,
PRKCD, PRKCZ, PRKD2, PRNP, PROS1, PRSS2, PRSS3, PRSS8, PSAP, PSEN1, PSEN2, PSENEN, PSMA5, PSMD1, PTAFR, PTBP1, PTEN, PTGS1, PTK2, PTK6, PTPN1, PTPRA, PTPRF, RAB5A, RAD23B,
RARRES2, RBMX, RELA, RELN, RHBDL2, RHO, RHOA, RPA1, SCNN1A, SCNN1D, SCNN1G, SCUBE3, SDC1, SELPLG, SERPINA1, SERPINC1, SERPINE1, SERPINF2, SFTPB, SIAH1, SLC26A3, SLC49A4, SLC4A1, SLPI, SMAD2,
SMAD3, SMPD1, SNCA, SOD1, SOD3, SOX9, SP1, SPINK5, SPINK9, SPINT1, SPP1, SRC, SREBF1, SREBF2, ST13, ST14, ST6GAL1, STARD3, STAT3, STK24, STK39, STOM, STX2, TDP2, TEK,
TF, TGFB1, TGFBI, THBS1, TICAM1, TIMP2, TIMP3, TK1, TLR3, TLR5, TLR9, TMPRSS11D, TMPRSS13, TMPRSS2, TMPRSS3, TMPRSS4, TMPRSS6, TNF, TNFRSF1A, TNS2, TOP2A, TOP2B, TP53, TP53I3, TPP1,
TPSAB1, TREM1, TYSND1, UBE3A, UCP3, UMOD, USP11, USP5, USP8, VEGFA, VLDLR, VTN, VWF, WFDC2, XPC, XRCC5, XRCC6, YME1L1, ZMPSTE24, ZNF395
